Gene list: MP_JOINT_CONTRACTURE
Species: Mus musculus
Database: MSigDB 2026.2.Mm, Mammalian Phenotype Ontology
Description: chronic loss of joint motion due to structural changes in muscle, tendons, ligaments, or skin that prevents normal movement of joints
Exact source: MP:0030798

Members (6):
Adgrg6, Col1a1, Lama2, Meox2, Plod2, Slc27a4
